4-galactosyl-N-acetylglucosaminide 3-alpha-L-fucosyltransferase activity (GO:0017083)
Mus musculus, miEAA, GO Annotations indirect mature

microRNAs (13):
mmu-miR-297a-5p mmu-miR-692 mmu-miR-9-5p mmu-miR-363-5p mmu-miR-3089-5p mmu-miR-15a-5p mmu-let-7b-5p mmu-miR-190a-5p mmu-miR-1195 mmu-miR-136-5p mmu-miR-223-3p mmu-miR-24-3p mmu-miR-149-5p
